Organism: Sus scrofa
Source: Gene Ontology annotations
Aspect: biological process
Evidence codes: IBA biological aspect of ancestor; IEA electronic annotation

Genes annotated directly (1):
- A0A286ZPA7: involved in, IBA

Genes annotated directly: involved in, IBA; IEA (7):
- ANAPC1 (anaphase promoting complex subunit 1)
- ANAPC5 (anaphase promoting complex subunit 5)
- UBE2E3 (ubiquitin conjugating enzyme E2 E3)
- CDC26 (cell division cycle 26)
- UBE2E2 (ubiquitin conjugating enzyme E2 E2)
- ANAPC4 (anaphase promoting complex subunit 4)
- UBE2D3 (ubiquitin conjugating enzyme E2 D3)

Genes annotated directly: involved in, IEA (20):
- ANAPC10 (anaphase promoting complex subunit 10)
- ANAPC15 (anaphase promoting complex subunit 15)
- ANAPC16 (anaphase promoting complex subunit 16)
- ANAPC7 (anaphase promoting complex subunit 7)
- AREL1 (apoptosis resistant E3 ubiquitin protein ligase 1)
- CDC23 (cell division cycle 23)
- CUL5 (cullin 5)
- RNF115 (ring finger protein 115)
- RNF26 (ring finger protein 26)
- RNF7 (ring finger protein 7)
- TRIM26 (tripartite motif containing 26)
- UBE2A (ubiquitin conjugating enzyme E2 A)
- UBE2C (ubiquitin conjugating enzyme E2 C)
- UBE2D4 (ubiquitin conjugating enzyme E2 D4)
- UBE2H (ubiquitin conjugating enzyme E2 H)
- UBE2S (ubiquitin conjugating enzyme E2 S)
- UBE2T (ubiquitin conjugating enzyme E2 T)
- UBE2W (ubiquitin conjugating enzyme E2 W)
- UBR4 (ubiquitin protein ligase E3 component n-recognin 4)
- UBR5 (ubiquitin protein ligase E3 component n-recognin 5)

GO term: protein K11-linked ubiquitination
A protein ubiquitination process in which ubiquitin monomers are attached to a protein, and then ubiquitin polymers are formed by linkages between lysine residues at position 11 of the ubiquitin monomers. K11-linked polyubiquitination targets the substrate protein for degradation. The anaphase-promoting complex promotes the degradation of mitotic regulators by assembling K11-linked polyubiquitin chains.
Identifier: GO:0070979
Parent terms: is a protein polyubiquitination
